NDUFV2
Homo sapiens, Harmonizome dataset Pathway Commons Protein-Protein Interactions

NADH dehydrogenase (ubiquinone) flavoprotein 2, 24kDa. The NADH-ubiquinone oxidoreductase complex (complex I) of the mitochondrial respiratory chain catalyzes the transfer of electrons from NADH to ubiquinone, and consists of at least 43 subunits. The complex is located in the inner mitochondrial membrane. This gene encodes the 24 kDa subunit of complex I, and is involved in electron transfer. Mutations in this gene are implicated in Parkinson's disease, bipolar disorder, schizophrenia, and have been found in one case of early onset hypertrophic cardiomyopathy and encephalopathy. A non-transcribed pseudogene of this locus is found on chromosome 19. [provided by RefSeq, Oct 2009] (NCBI Entrez Gene Database, 4729)

Link: http://www.ncbi.nlm.nih.gov/gene/4729
Set type: interacting protein
Association: protein-protein associations from low-throughput or high-throughput protein-protein interaction data
Measurement: association by data aggregation

Genes (442):
AARS1 ABCF1 ACACA ACLY ACOT13 ACTBL2 ACTN4 ACTR3 AFDN AHNAK AIMP2 AKR1C1 ALDH1B1 ALDOA ALYREF ANP32B ANXA1 ANXA2 AP2A1 AP2A2 AP2B1 AP2M1 APOBEC3C ARF6 ARHGEF1
ARL2 ARPC3 ARPC4 ATP5F1A ATP5F1B ATP5F1C ATP6V1B2 BAG2 BAG6 BMP2K BROX BZW2 C1QBP CACYBP CAND1 CAP1 CAPZA1 CAPZB CBX3 CCT2 CCT4 CCT5 CELF2 CFL1 CKAP5
CLIC2 CLIC5 CLNS1A CLTB CLTC CNN2 CNOT1 COMT COPB1 COPE CORO1B CORO1C COXFA4 CPNE1 CPSF6 CPSF7 CRMP1 CSNK2A1 CSNK2B DAB2 DDX1 DDX18 DDX47 DDX6 DHX15
DHX30 DIAPH1 DIMT1 DLD DNAJB1 ECPAS EEF1B2 EEF2 EFTUD2 EIF2S3 EIF3B EIF3F EIF3K EIF4A1 EIF4H EIF5 EIF5B ELAVL1 EMG1 ENO1 EPB41 EPN1 EPS15 ERLIN2 ESYT1
ESYT2 FARSB FAU FDFT1 FEN1 FERMT3 FLNA FLNB FLOT1 FLOT2 FN1 FSCN1 FUS G6PD GALE GAR1 GART GDI2 GLRX3 GLUD1 GMPS GNAI3 GSTK1 GSTO1 GTPBP4
H1-5 H2AC1 H2AZ2 H2BC11 H2BC12L HADHA HDAC1 HMGA1 HMGB1 HMGB2 HNRNPDL HNRNPF HNRNPH2 HNRNPK HSPA1B HSPA5 HSPG2 IDI1 IGF2BP3 IGF2R ILF3 ILK IMPDH2 IPO4 IPO5
IQGAP1 ITGA4 ITGA5 ITGAV ITGB1 KANK2 KARS1 KAT5 KIDINS220 KPNA2 KPNB1 KRT1 KRT10 KRT18 KRT2 KRT31 KRT5 LASP1 LCP1 LDHA LDHB LGALS1 LRBA LRRC59 LSM12
MACF1 MAP4 MAPRE1 MCM2 MCM3 MCM6 MDH2 MDN1 MPP1 MRPL13 MRPS23 MRPS28 MRPS34 MRPS6 MRTO4 MSN MYH10 MYH9 MYL12B MYL4 MYL6 NAA15 NACA NAPA NAPG
NARS1 NAT10 NCBP1 NDUFA10 NDUFA11 NDUFA12 NDUFA13 NDUFA2 NDUFA5 NDUFA6 NDUFA7 NDUFA8 NDUFA9 NDUFB10 NDUFB11 NDUFB3 NDUFB4 NDUFB5 NDUFB7 NDUFB8 NDUFB9 NDUFC2 NDUFS1 NDUFS2 NDUFS3
NDUFS4 NDUFS5 NDUFS6 NDUFS7 NDUFS8 NDUFV1 NDUFV3 NECAP2 NHP2 NOP58 NOTCH2 NPC2 NPM1 NPTN NUCLEOLIN NUP155 NUP205 NUP210 OLA1 PA2G4 PAFAH1B2 PAICS PCNA PCYOX1 PDAP1
PDCD10 PDCD5 PDHB PDIA6 PDLIM5 PELP1 PFKL PFKP PGAM5 PGK1 PHB1 PHGDH PI4KA PICALM PITRM1 PKM POLR1C POLR2C PPID PPP1CA PPP2CA PPP2R1A PRDX3 PRDX6 PRKCB
PRMT1 PRMT5 PRPF19 PRPF4 PRPS2 PSMA2 PSMA5 PSMA6 PSMB1 PSMB2 PSMB3 PSMB5 PSMC6 PSMD11 PSMD13 PSMG1 PSMG2 PTGES3 PUF60 QARS QKI RAB10 RAB11B RAB35 RAB5C
RAB7A RAC1 RAE1 RALY RAP1B RAP2B RBBP4 RBM12 RCC1 RCC2 RNH1 RPA1 RPA2 RPL10A RPL12 RPL13A RPL14 RPL15 RPL21 RPL23A RPL24 RPL27A RPL28 RPL29 RPL31
RPL35 RPL36 RPL4 RPL5 RPL6 RPL7 RPL8 RPLP2 RPN1 RPS10 RPS15 RPS16 RPS23 RPS24 RPS25 RPS26 RPS7 RSU1 RTCB RTRAF RUVBL2 SAR1A SCRIB SDHA SDHB
SEC22B SEC23B SEC24C SEC61B SEPTIN2 SEPTIN9 SET SF1 SF3A3 SF3B1 SIPA1 SLC25A1 SLC25A3 SLC3A2 SLC6A3 SMAP2 SMCHD1 SNAP23 SNCA SND1 SNRNP70 SNRPA SNRPB SNRPD3 SNRPE
SNU13 SP110 SPTBN1 SRI SRP14 SRSF1 SRSF3 SRSF9 SSB SSBP1 ST13 STIP1 STOM STON2 STX4 STXBP3 SUB1 SUCLG2 SUPT5H SURF1 SVIL SYNCRIP TAF1 TARS1 TFAM
TFRC TGM2 TJP1 TK1 TKT TLN1 TMED9 TPM3 TPR TRAP1 TTC9C TTLL12 TUBB4B TUBB6 U2AF1 UBC UBE2L3 UBE2M UBE2N UQCRC1 USP15 USP39 VAPA VASP VCL
VPS26A VPS28 VPS35 XPO1 XRCC5 XRCC6 YBX1 YES1 YTHDF2 YWHAB YWHAE YWHAG YWHAH YWHAQ YWHAZ ZW10 ZYX
